GO term: cellular response to cell-matrix adhesion
Species: Mus musculus
Database: Gene Ontology annotations
Description: Any process that results in a change in state or activity of a cell (in terms of movement, secretion, enzyme production, gene expression, etc.) as a result of cell-matrix adhesion.
Identifier: GO:0071460
Parent terms: is a cellular response to stimulus
Aspect: biological process
Evidence codes: IDA direct assay; IEA electronic annotation; ISO sequence orthology; ISS sequence or structural similarity

Genes annotated directly (5):
- Cdkn1a (cyclin dependent kinase inhibitor 1A): involved in, IEA; ISO
- Cdkn2b (cyclin dependent kinase inhibitor 2B): involved in, IEA
- Dspp (dentin sialophosphoprotein): acts upstream of or within, IDA PMID:17286598
- Gstp1 (glutathione S-transferase, pi 1): involved in, ISS
- Mmp9 (matrix metallopeptidase 9): involved in, ISO
